DisGeNET
Organism: Homo sapiens
Source: Enrichr
Each entry lists genes associated with a disease.

CDKN1C, KCNQ1, KCNQ1OT1, NSD1, IGF2, H19-ICR, H19 (Pancreatic hyperplasia)
PSMB8, LCK, SERPINA1, RHOJ, RARRES2, BRAF, ADA2 (Panniculitis)
IL17A, IL10, CFH, IFNG, NOD2, TNF, HLA-DRB1 (Panuveitis)
IL1B, ERBB2, NIM1K, F2RL1, EGFR, FOXO3 (Papillary adenocarcinoma)
EDNRA, EGF, BRAF, KRAS, TP53 (Papillary and follicular adenocarcinoma)
SERPINA1, CCND1, CDH1, CTNNB1, VIM, CASK (Papillary cystic tumor)
RAB3A, RTBDN, GDNF, BCL7C, ZNF668, EPHB2 (Papillary ependymoma)
EGF, ERBB2, HRAS, TP53, VEGFA (Papillary transitional cell carcinoma)
ZEB1, ZEB2, MIR145, ESR1, MIR205 (Papillary urothelial carcinoma)
MUC1, RBM5, DEFA3, ELAVL2, RBM6, ELAVL4 (Paraneoplastic Encephalomyelitis)
ITGB2, TRGC1, FAS, TRG, HLA-A, HLA-E (Parapsoriasis en Plaques)
REM1, TFAP2B, ATXN3, GNAO1, HLA-DQB1, HLA-DQB2 (Parasomnia)
PTCH2, SUFU, PTCH1, PTPN11, RUNX2 (Parietal bossing)
TAF1, TH, ATP13A2, GCH1, FBXO7, POLG (Parkinsonism with favorable response to dopaminergic medication)
IL5, IL4, LEP, STAR, BCL2, TP53 (Parotid Neoplasms)
ABCA4, ELOVL4, SLC2A1, CNGB3, PRPH2, PROM1 (Paroxysmal involuntary eye movements)
SLC5A7, MAD2L1BP, MFN2, TRPV4, KIF1B, GDAP1, LONP1 (Partial Paralysis (Paresis) Vocal Cords)
ACVR1, GJA1, NTF3, NR2F2, GATA6, CRELD1, GATA4, CCN1 (Partial atrioventricular canal)
RBMY1A1, DDX3Y, USP9Y, DAZ4, DAZ3, DAZ2, DAZ1, TSPY1 (Partial chromosome Y deletion)
SALL1, RPS19, FGF10, TBX5, FGFR3, FGFR2 (Partial duplication of thumb phalanx)
CREBBP, EP300, TWIST1, KIF7, LMBR1 (Partial/complete duplication of the phalanges of the hallux)
SPART, ESD, FLT3, MYB, LGALS13, RUNX1, MIR15A (Patau syndrome)
KRT83, ECM1, PORCN, KRT81, DSG4, KRT86, NECTIN4, TP63 (Patchy alopecia)
DSP, GJB3, GJA1, KDSR, GJB4 (Patchy palmoplantar keratoderma)
KIF5A, RTN2, SPART, SLC52A3, GBA2, SPG11 (Patellar clonus)
TFAP2B, PTGIS, NPPA, PRDM6, TRAF1, AGTR1 (Patent Ductus Arteriosus Familial)
MAP2K1, NF1, PTPN11, BRAF, SOS1 (Pectus excavatum of inferior sternum)
IRF4, BCL6, BCL2, MAPK1, EPHB2, RTEL1 (Pediatric follicular lymphoma)
IL17A, IL1B, IL6, IFNG, ATN1, LGALS9 (Pelvic pain female)
RASSF1, CDKN2A, PIK3CA, HRAS, THBS1, KRAS, TP53 (Penile Neoplasms)
MTAP, BAG1, ERBB3, BCL2, KRAS, EGFR (Periampullary Adenocarcinoma)
MEFV, CAT, MIR1279, STAT4, HSPA4, PRG4, TNFRSF1A (Pericarditis)
CXCL8, MMP2, AQP9, GZMB, IGF1, NES, MMP9, VEGFA (Pericytic Neoplasm)
EDN1, EDNRB, CASP3, ADORA1, NOS2 (Perinatal Subarachnoid Hemorrhage)
GABRA3, CA2, KCNE3, CACNA1S, SLC4A1, KCNJ18, SCN4A, KCNJ2 (Periodic hypokalemic paresis)
MEFV, XBP1, NLRP3, TNF, TNFRSF1A (Periodic syndrome)
CRP, FGB, IFNG, F2RL1, HTRA1, MBL2 (Periodontal infection)
CSF3, IL6, IFNA2, OXT, GNRH1 (Periorbital Headache)
ASPN, PTH, MMP1, EFNB1, FGFR1, FGFR3, FGFR2 (Periosteal Disorder)
EPO, SST, MTG1, FABP7, HGF, NF1, EGFR, MAP2K7 (Peripheral Nervous System Neoplasms)
